mnk1
Homo sapiens, Harmonizome dataset GeneRIF Biological Term Annotations

Set type: biological term
Association: gene-biological term associations from literature-supported statements describing functions of genes
Measurement: association by literature curation

Genes (18):
- ETS1 (ETS proto-oncogene 1, transcription factor)
- EIF4E (eukaryotic translation initiation factor 4E)
- HNRNPA1 (heterogeneous nuclear ribonucleoprotein A1)
- PAK2 (p21 (RAC1) activated kinase 2)
- IFNA2 (interferon alpha 2)
- IL2 (interleukin 2)
- SMAD2 (SMAD family member 2)
- EIF4EBP1 (eukaryotic translation initiation factor 4E binding protein 1)
- TGFB1 (transforming growth factor beta 1)
- AKT1 (AKT serine/threonine kinase 1)
- EIF4G1 (eukaryotic translation initiation factor 4 gamma 1)
- MAPK1 (mitogen-activated protein kinase 1)
- MAPK3 (mitogen-activated protein kinase 3)
- IL15 (interleukin 15)
- PRKCA (protein kinase C alpha)
- MKNK1 (MAPK interacting serine/threonine kinase 1)
- RPS6KA1 (ribosomal protein S6 kinase A1)
- VEGFA (vascular endothelial growth factor A)
